GO term: protein insertion into mitochondrial inner membrane from matrix
Species: Rattus norvegicus
Database: Gene Ontology annotations
Description: The process in which a protein is incorporated into the mitochondrial inner membrane from the matrix side. This includes membrane insertion of newly synthesized mitochondrially-encoded proteins, and insertion of nuclear-encoded proteins after their import into the mitochondrial matrix.
Identifier: GO:0032979
Synonyms: insertion of proteins into the mitochondrial membrane from the inner side; protein insertion into mitochondrial inner membrane from matrix side; protein insertion into mitochondrial membrane from inner side
Parent terms: is a inner mitochondrial membrane organization; is a protein insertion into mitochondrial membrane
Aspect: biological process
Evidence codes: IBA biological aspect of ancestor; IEA electronic annotation; ISO sequence orthology; ISS sequence or structural similarity

Genes annotated directly (4):
- Cox18 (cytochrome c oxidase assembly factor COX18): involved in, IBA; ISO
- Maip1 (matrix AAA peptidase interacting protein 1): involved in, IBA
- Oxa1l (OXA1L mitochondrial inner membrane insertase): involved in, IBA; IEA; ISO
- Tmem126a (transmembrane protein 126A): involved in, ISS; IEA; ISO
